# LFY (floral meristem identity control protein LEAFY (LFY)) (part 5 of 5)

Organism: Arabidopsis thaliana
Source: UniBind robust binding sites
Method: ChIP-seq peaks with a well-placed motif match, within 1000 bases of a transcription start site

Genes with a site, most supported first, continued:
SULTR3;4, CES101, ASPGB1, AT3G16180, AT3G16190, AT3G16200, DELTA-TIP, AT3G16280, AT3G16350, AHP4, JAL34, IQD26, AT3G03335, AT3G16670, AT3G03375, AT3G16850, COBL8, AAE7, CTL2, AT3G16940, AT3G17030, AT3G03415, AT3G03425, AT3G17160, POK1,
GPK1, CIPK1, BSH, ENA, CNBT1, AT3G17710, AT3G17717, AT3G17720, GAD5, AT3G17800, PYD1, RLK902, SURF1, AT3G17940, AT3G17950, C2, AT3G18020, MYB4R1, AT3G18190, AT3G18260, CYP77A5P, AT3G18291, AT3G18295, AT3G18300, AT3G18320,
AT3G18360, AT3G18362, AT3G18410, ENODL5, AT3G18670, TSK, AT3G18773, MIR418, AT3G18915, HAF2, PREP1, PARC6, AT3G03815, AT3G19480, NHD1, AT3G19500, AT3G19508, HAT3.1, PUT5, AT3G19560, AT3G19630, MGT4, IKU2, AT3G19780, AT3G19850,
AT3G19970, CYP705A21, AT3G03965, AT3G20230, AT3G20240, AT3G20280, EHD1, AT3G20340, AT3G20362, AT3G20370, AT3G20460, PAP18, AT3G20640, OCT4, HTA13, WIP4, AT3G20898, AT3G20920, AT3G20930, NFU4, PSBTN, RBL, PUR7, AT3G21120, 4CL2,
AT3G04085, GLTP3, AT3G21460, AT3G21470, AT3G21530, DMP2, SGP2, AT3G21755, AT3G04175, AT3G21810, AT3G22060, AT3G22070, AT3G22072, AT3G22100, AT3G22125, IQD5, POP2, AT3G22230, AOX1A, OASA2, AT3G22530, PBD1, AT3G22670, AT3G22770, TSO1,
AT3G22810, PKP-ALPHA, AT3G23020, IAA2, XRCC4, bHLH34, AT3G23245, AT3G23310, AT3G23470, AT3G23480, CYN, AT3G23690, AT3G23750, AT3G23770, RALFL24, AT3G23840, AT3G23910, BAM1, AT3G23955, AT3G24150, PMP, CLE19, AT3G04645, SYP32, UBC37,
TRM34, TMKL1, AT3G24670, AT3G04815, AT3G24820, AT3G24830, RLP41, AT3G25011, AT3G25013, ERD2B, FaTA, QUA1, AT3G25210, FKBP15-1, AT3G25240, AT3G25400, AFH1, AT3G25610, ABCG21, AT3G25670, AT3G25716, AT3G25750, AT3G25840, NIMIN-2, RPL15,
AT3G25930, AT3G25940, AT3G25950, AT3G26010, AT3G26070, AT3G04975, AT3G04985, CYP71B17, CYP71B19, CYP71B22, CYP71B26, CYP71B36, AT3G26340, TIP2, AT3G26550, AT3G26590, AT3G26670, SNM1, AT3G26720, AT3G26760, AT3G26770, AFB2, SKL1, AT3G05135, AT3G26960,
AT3G27050, AT3G27120, AT3G05225, AT3G27355, AT3G27410, AT3G27415, PBB1, RST1, LHCB2.3, AT3G05285, CARA, EMB3123, AT3G27825, RPL12-A, NQR, UMAMIT43-psi, AT3G28193, AT3G28216, AT3G28220, AT3G28310, ABCB17, ABCB18, AT3G28430, AT3G28685, AT3G28850,
AT3G28875, RLP43, AT3G28899, AIG2, AT3G28940, EXPA5, AT3G29075, AT3G29190, AT3G29230, AT3G29270, AT3G29580, AT5MAT, AT3G29690, COBL2, BR6OX2, AT3G30247, AT3G06045, AT3G30580, AT3G06095, AT3G06115, AT3G33530, AT3G42630, CHR38, AT3G43230, AT3G43415,
AT3G06615, AT3G44140, AT3G44150, AT3G44330, CEF, AT3G06785, AT3G44428, HIRA, AT3G44610, PSK3, AT3G44798, AT3G44800, AT3G44950, AT3G44960, AT3G44970, AT3G44980, AT3G45020, AT3G45040, AT3G45050, AT3G45090, AT3G45210, IVD, AT3G07135, AT3G45530, AT3G07155,
AT3G07175, SEN1, AT3G07205, AT3G45630, NAXT1, AT3G45820, AT3G45830, AT3G46020, AT3G46110, NUDT9, AT3G46270, AT3G46280, AT3G46430, UGT76E11, AT3G46770, COPT2, AT3G46920, AT3G46930, AT3G46990, AT3G07625, AT3G47030, AT3G47120, AT3G47130, AT3G47200, AT3G07765,
AT3G07785, AT3G07795, SRO4, AT3G47836, AT3G47840, GLDH, AT3G47965, AT3G47980, SUO, EDS1, AT3G48115, AT3G48120, APC8, DEL1, AT3G48208, CYP71A22, AT3G48380, AT3G48410, EMB2423, AT3G48510, CYP94B3, KING1, AT3G48550, CSR1, AT3G48570,
CXE13, AT3G48710, DCF, AT3G48800, AT3G48810, PHT3;2, AT3G48860, AT3G49055, AT3G49115, AT3G49310, AT3G49320, AT3G49330, AT3G49370, AT3G49540, AT3G49650, AT3G49668, AT3G49710, AT3G49730, AT3G49744, AT3G49800, WIH3, TRB3, AT3G49880, AT3G49970, AT3G49990,
CKA2, MYB77, AT3G50170, HR1, CRK, AT3G50590, AT3G08120, U1-70K, MNP, AT3G50880, AT3G50895, AT3G50900, LPPepsilon1, XERO1, AT3G51100, AT3G51120, MUR1, AT3G08185, AT3G51180, AT3G51190, AT3G51230, AT3G51290, AT3G08190, IQD20, AT3G51390,
AT3G51400, SSL4, AT3G51470, GLR3.6, AT3G51580, NPU, AT3G51660, IMK2, BAG4, SULTR3;1, AT3G51930, scpl39, AT3G08230, AT3G52105, AT3G52130, NOXY38, ABCG27, AT3G52390, SYP122, OEP7, AT3G52460, UBQ1, AT3G52700, MIR5633, AT3G52730,
VSR1, AT3G52955, AT3G52960, AT3G53190, MYB27, UMAMIT6, PIP2A, AT3G53430, AT3G53440, AT3G08345, ABCG20, NAKR3, TRM19, AGD6, AT3G53770, AT3G53775, RBL4, TRFL4, AT3G53840, SIGC, AT3G53965, AT3G53970, AT3G53990, AT3G54000, AtIPCS1,
AT3G54100, AT3G54130, AT3G54240, AT3G54270, AT3G54290, VAMP727, AT3G54360, AT3G54400, SRS6, AT3G08405, AT3G54500, AT3G54510, DJ1F, AT3G54680, SETH3, ATVPS33, MRH2, PGPS2, GSTL2, TT5, AT3G55140, SAP130a, AT3G08455, AT3G55350, OVA1,
AT3G55410, AT3G55420, P5CS2, AT3G55680, AT3G55690, AT3G55710, MYB109, AT3G08585, AT3G55840, AT3G55935, AT3G55940, AT3G55960, AT3G56010, AT3G56080, AT3G56085, FER3, MRLK, AT3G56210, AT3G56260, AT3G56270, AT3G56330, AT3G56370, WRKY70, AT3G56430, ATG18D,
HIT3, UMAMIT10, PPD6, U2.6, AT3G56730, AT3G08705, AT3G56750, CAM3, AREB3, AT3G56880, AT3G08765, AT3G56930, bHLH39, AT3G57030, AT3G08825, NAP57, AT3G57210, AT3G57220, AGL16, AT3G57250, EIF3E, INO80, AT3G57320, AT3G57420, AT3G08935,
NAGK, AT3G57570, AT3G57580, AT3G57630, LPAT2, AT3G57730, AT3G57740, AT3G57785, AT3G57787, AT3G57790, UVI4-LIKE, AT3G57880, AT3G58030, AT3G58140, LBD29, AT3G58210, RBL15, AT3G58570, GAUT15, AT3G58795, AT3G58800, AT3G59250, AT3G59260, AT3G59340, AT3G59350,
FTA, AT3G59510, IQD13, AT3G59830, AT3G59840, AT3G59850, AT3G59870, ARGOS, MTHFR1, CSY5, AT3G09355, AT3G60110, DL1E, ATL4, CKB3, AT3G60340, AT3G60440, DUO1, AT3G60480, CER7, AT3G09425, AT3G09435, AT3G60690, AT3G60710, AT3G60780,
DHDPS1, AT3G09495, FLA10, AT3G60910, AT3G60920, AT3G60966, AT3G09555, AT3G60972, AT3G60980, AT3G61200, MIR8182, AT3G61420, PIP1A, AT3G61490, AT3G61545, GDAP1, AT3G61571, AT3G61610, AT3G09695, AT3G61700, AT3G61820, AT3G61825, CYP78A9, HB-12, NAC066,
AT3G62000, AT3G62060, AT3G62080, IAA30, AT3G62180, AT3G62190, AT3G62240, AT3G62245, UBQ5, AT3G62310, AT3G62320, AT3G62400, BZIP53, AT3G62570, ATERDJ3B, MYB11, AT3G09845, AT3G62640, AT3G62650, AT3G62790, DRB4, AT3G62810, ATOEP16-4, AT3G62890, AT3G62950,
AT3G63070, GPX5, AT3G63215, AT3G09945, AT3G63240, HMT2, AT3G63255, ATMRK1, BRCA2(IV), SD3, AT4G00030, UNE10, AT4G00085, RPS13A, GAE3, AT4G03535, AT4G03545, RHB1A, RLK4, PIP1;4, AT4G00560, EMB3127, QUA3, AT4G00840, GIF3,
ECA2, AT4G00905, AT4G00925, CIP4.1, AT4G03785, AT4G00975, AT4G01000, AT4G01090, AT4G01140, AT4G01230, BPS3, AT4G01380, AT4G01410, UMAMIT29, AT4G01435, TIP1;3, PPa5, NAC067, NAC069, AT4G01590, AT4G01593, AT4G01670, AT4G03955, PPOX, AT4G01703,
AGY1, KCO5, SAM-2, AT4G01860, AT4G01865, AT4G04015, AT4G01930, AT4G01935, AT4G04035, STS, MSH6, AT4G02120, AT4G02140, AT4G02170, SYP42, AT4G02200, RHS13, MIR5635d, ATPMEPCRB, AT4G02340, SEC15B, EID1, AT4G02610, BZO2H1, NET1C,
WDR5b, AT4G02930, AT4G04355, AT4G02950, AT4G03000, AT4G03020, AT4G04385, AT4G04425, RBP-DR1, AT4G03130, AT4G03135, AT4G03140, GRH1, AT4G03200, AT4G03220, AT4G03260, PETC, AT4G03292, U6.4, SRF3, AT4G04625, AT4G03405, AT4G03410, AT4G03811, AT4G04675,
AT4G03935, AT4G03965, RbcX1, ATPC1, CPK21, AT4G04750, AT4G04965, AT4G04790, MSRB3, AT4G04995, PCFS4, RIC10, PSBQ-2, UBQ10, AT4G05430, AT4G07390, PCN, AT4G07825, AT4G05275, AT4G07950, AT4G08028, AT4G08035, ACS11, AT4G08210, AT4G08240,
MIR5660, AT4G08690, AT4G08730, AT4G08740, AT4G05615, AT4G08869, AT4G05645, AT4G05650, AT4G08868, AT4G05685, MLH1, AT4G09150, NDPK1, AT4G09560, CTC1, GH9B14, LCR34, AT4G10010, DET1, AT4G10330, CID12, AT4G10620, AT4G10650, SPT16, AT4G10860,
AT4G10970, AT4G05845, 3xHMG-box1, RDR2, AT4G11177, AT4G11180, AT4G11211, AT4G05875, AT4G11320, AT4G11350, AT4G11380, AT4G11402, AT4G11430, AT4G11550, OSM34, RALFL29, AT4G11655, AT4G11800, AT4G11845, CCS52A2, AT4G11970, AT4G12000, AT4G12005, AT4G05940, AHL1,
AT4G05965, AT4G12130, GAE5, CYP706A4, AT4G12380, AT4G12382, AT4G12410, ORP2B, AT4G12490, AT4G12495, AT4G12680, AT4G12690, AT4G12735, AT4G12770, AT4G12780, ENODL19, AT4G12890, AT4G06000, AT4G13170, AT4G13190, AT4G13330, MIR5026, MIR850, AT4G06095, AT4G13505,
AT4G13530, AT4G13600, UNE16, PRR2, GR-RBP2, AT4G06165, AT4G13960, FBD1, SBP1, AT4G14050, AAE15, AT4G14104, AT4G14105, AT4G14230, AT4G14342, AT4G14345, AT4G14380, IBR10, AARE, CIPK4, CAM8, NRPE7, ELIP2, ORC1A, AT4G06215,
ATARD2, MIR4221, AT4G06265, AT4G14780, SCRL23, OASA1, FdC1, AT4G14900, AT4G14980, AT4G15070, AT4G06290, ABCG42, AT4G06295, AT4G06300, BBX9, PUX5, PPDK, AT4G15610, AT4G15720, AT4G15730, ARA1, AT4G16146, NRPB9B, AT4G16270, AT4G16330,
AT4G06395, AT4G16400, AT4G16410, AT4G16540, AT4G16545, CSLA01, PGSIP8, AT4G16630, AT4G16650, PSD1, AT4G16710, AT4G16770, AT4G16857, AT4G16940, AT4G17010, FPS2, AT4G17200, AT4G17310, AT4G17360, AT4G17370, AT4G17480, AT4G17483, ERF6, LIL3:1, AT4G17610,
AT4G17612, CBL1, CKB2, AT4G17700, MIR160b, AT4G17830, NAC071, IP5PII, AT4G18060, AT4G18070, WRKY28, PUP7, AT4G18253, AT4G18500, AT4G18501, AT4G18593, WAVE5, AT4G18720, AT4G18725, RPL16B, AT4G18810, AT4G18815, AT4G06850, OFP5, AT4G18840,
AT4G18860, HSF A4A, AT4G18940, AT4G06860, AT4G18970, VPS25, AT4G19006, AT4G06870, AT4G19095, PAM68, NCED4, AT4G19200, AT4G06890, AT4G19430, AT4G19450, AT4G19480, AT4G19485, VPS54, AT4G19550, CYCT1;2, CYCT1;4, AT4G19620, RING, AK-HSDH II, AT4G19750,
AT4G19865, AT4G19920, AT4G20100, VSR7, AT4G06960, AT4G20290, AT4G20300, AT4G20325, RABE1b, AT4G20480, AT4G20760, AT4G20835, AT4G20840, HEN1, AT4G20930, AT4G20935, AT4G20970, AT4G21010, AT4G21020, DOF4.3, MFDX2, AT4G21140, HAP6, RP1, AT4G21300,
AT4G06995, AT4G21310, HSA32, DYT1, PUB8, MIR1887, RK3, AT4G21450, AT4G21460, AT4G21520, APC4, SPHK1, AT4G21580, AT4G21745, TOM1, MSRB2, AT4G21865, AT4G21902, AT4G22050, AT4G22090, AT4G22120, AT4G22190, IM, MRB1, AT4G22305,
AT4G22310, AT4G22470, LPPbeta, AT4G07090, AT4G22666, HIP1, SMO1-2, AT4G22758, ACR7, AT4G22820, NYE1, PYR4, AT4G23015, RBL7, CRK5, CRK6, CRK10, CRK14, EMB1290, U1.2, AT4G23420, AT4G23440, AT4G23493, SP1L5, AT4G07135,
U1.12p, SGT1A, DIR6, AT4G23880, AT4G23885, AT4G07190, AT4G07215, AT4G07220, AT4G07225, AT4G07230, ALL1, AT4G24110, AT4G24140, AT4G24170, TLP1, VEP1, AT4G07255, AT4G24350, AT4G24550, PGI1, AT4G24630, AT4G24730, AT4G24780, AT4G24860, AT4G24880,
AT4G24920, AT4G24950, AT4G24970, AT4G24974, TBL18, SAP10, AT4G25390, AT4G07375, AT4G25410, AT4G25433, NUDT10, AT4G25435, CBF2, AT4G25620, AT4G25730, GDU2, AT4G25780, AT4G25800, ORP4A, AT4G07505, AT4G25930, CIL, AT4G26040, AT4G26130, AT4G26288,
AT4G26290, MIR5635c, AT4G26310, AT4G26350, AT4G07625, AT4G07635, AT4G26365, AT4G26400, AT4G26410, AT4G07645, CSN6B, AT4G26470, AT4G26480, AT4G26483, FBA5, AT4G26542, OPT5, AT4G26960, AT4G26965, AT4G27250, AT4G27270, AT4G27280, BBX28, AT4G07815, CIP7,
PRA1.H, AT4G27580, U6.3, AT4G27610, HSP21, AT4G27680, TAP38, CRF4, AT4G28005, AT4G28010, AT4G28088, AT4G28140, AT4G08005, AT4G28162, AT4G28170, AT4G08015, AT4G28310, ENODL3, AT4G28370, AT4G28400, RPN1B, AT4G28480, AT4G28550, AT4G28570, AT4G28652,
YUC8, AT4G28870, ckl3, CAK1AT, AT4G28990, AIM1, SNF7.1, RHS16, PFK1, AT4G29250, LCR25, AT4G29420, rps15ae, AT4G29440, PRMT11, AT4G29735, AT4G29790, AT4G08235, EMB2757, AT4G29870, AT4G08245, AT4G08255, AT4G30000, AT4G30010, LCR59,
CDEF1, AT4G30180, AT4G30230, AT4G30240, AT4G30260, AT4G30330, AT4G30390, AT4G08285, TET9, AT4G30662, AT4G30670, QWRF8, scpl29, WRKY32, AT4G30940, SIP3, NKS1, AT4G31030, AT4G31170, AT4G31180, CTF7, AT4G31470, AT4G31490, CYP83B1, AT4G31510,
AT4G31615, AT4G31620, AT4G31690, AT4G31695, AT4G08525, AT4G31740, DBR1, AT4G31790, PGR3, AT4G31860, GPX7, AT4G31880, AT4G31985, AT4G32080, PDE334, AT4G32285, AT4G32295, AT4G32390, TIFY8, AT4G32600, KAT3, AT4G32900, AT4G32910, AT4G32920, AT4G32930,
AT4G32960, AT4G33040, AT4G33070, U6.5, AT4G33130, AT4G33140, AT4G33160, ADR1-L1, FLDH, HDA14, PAA1, KUP5, AT4G33540, AT4G33550, AT4G08805, AT4G33640, DRP3A, AGD2, AT4G33690, AT4G33760, AT4G08835, AT4G08845, AT4G33800, AT4G33810, AT4G33905,
AT4G33920, SSN2, OST1, AT4G33960, EMB2758, ABF3, CCoAOMT1, AT4G34215, AT4G34270, AT4G34280, HDR, AT4G34360, CIB1, AT4G34540, AT4G34555, BLH6, SSR16, SQS2, AVA-P1, ASE2, APX3, bZIP19, AT4G09065, CAT2, AT4G35170,
AT4G09125, LOG5, AT4G35210, AT4G35240, AT4G35270, DAZ2, AT4G35295, CPK5, MRPL11, CST, AT4G35610, AT4G35733, RTFL6, GB2, AT4G35870, AT4G35940, AT4G36010, CSDP1, AT4G36032, AT4G36050, bHLH11, SAUR9, NAC076, AT4G36170, AT4G09275,
AT4G36270, AT4G09305, UBC17, AT4G36420, AT4G36430, AT4G36440, AT4G09315, AT4G09325, LCB1, AT4G09335, AT4G36500, AT4G36530, BEE2, AT4G36550, AT4G36660, PMT6, HB40, AT4G36790, AT4G36808, AT4G09405, LEJ2, AP2, AT4G36945, AT4G37180, AT4G37225,
AT4G37230, AT4G37235, AT4G37240, AT4G09495, CYP81D4, CYP81D3, CYP81F3, AT4G37432, CYCB1;1, AT4G37530, BT5, SHR, AT4G37690, HAT22, ELI3-1, AT4G38062, HD1, AT4G38140, EXPA20, AT4G38480, AT4G38540, AT4G38545, FP6, BGAL14, AT4G38670,
AT4G38690, AT4G38700, AT4G38760, AT4G09755, AT4G38890, BPC5, VHA-C3, EDS5, AT4G39040, RD19, IMPL2, AT4G39130, AT4G39150, AT4G39160, AT4G09825, SEC14, APL3, ATRER1A, AT4G39280, AT4G39345, AT4G39380, SAMC1, AT4G39520, AT4G39550, GGT2,
AT4G39675, AT4G39680, HCC2, AT4G39745, TPPH, AT4G39790, AT4G39795, AT4G09915, AT4G39810, MIR5658, AT4G09935, ABCD1, AT4G39955, AT4G40000, AT4G40040, AT4G40042, LAC8, AT5G01050, AT5G01070, AT5G01075, FRB1, AT5G01110, AT5G01120, AT5G01215, AT5G00745,
LAX1, CPL2, AT5G01300, APTX, AT5G01320, PDC3, AT5G00760, RSR4, CAX4, LHCB4.1, FER1, AT5G01610, BRCA2B, AT5G01750, AT5G01850, MIR2111b, PRA1.A1, AT5G02050, AT5G02060, AT5G02180, AT5G02230, NAK, AT5G00835, PLL2, ALG10,
Hsp70-2, AT5G02640, AT5G02710, GSTL1, AT5G02860, AT5G00885, AT5G02940, AT5G02950, AT5G00895, AT5G03020, AT5G00905, CPUORF47, AT5G03204, DIP2, AT5G03330, AT5G03420, AT5G03460, AT5G03640, AT5G03668, TRM28, AT5G03700, AT5G03775, HB51, AT5G03820, AT5G03830,
AT5G03850, AT5G03870, AT5G03890, AT5G03970, AT5G03990, AT5G04030, SDP1, AT5G04060, AT5G04090, GYRB3, PAL3, AT5G04250, KTF1, AT5G00950, AT5G00955, AT5G00960, NAMT1, AT5G04480, MTM2, OFP13, AT5G04910, SUVH1, NAS1, SUN1, UBC22,
AT5G05200, AT5G05210, AT5G05230, AT5G01045, CHIL, AT5G05510, AT5G05520, AT5G05570, CPD, AT5G01095, EGY2, AT5G05750, AT5G05790, AT5G05820, PIRL1, UGT76C2, DHS, AT5G01135, AT5G01145, AT5G05990, EIF3G2, GPAT7, AT5G06110, AT5G06120, AT5G06125,
AT5G06220, TBL9, emb2735, AT5G06270, FLA17, AT5G06550, AT5G06560, AT5G06660, AT5G06685, AT5G06750, AT5G06755, LEA4-5, AT5G06770, AT5G06865, PGIP2, AT5G06930, MAC5C, AT5G01295, PRA1.B6, AT5G01325, AT5G07152, AT5G07360, IPK2a, PMSR3, GRP14,
AT5G07620, NAC080, AT5G01425, AT5G07710, AT5G07790, DGK1, AT5G07940, AT5G07970, AT5G01455, AT5G01465, AT5G07980, AT5G08055, AT5G08075, SYP132, ASPGA1, BIM1, AT5G01505, AT5G01515, AT5G08180, AT5G01545, HEMC, YLS8, AGAL1, AT5G08391, AT5G08520,
CI51, AT5G08535, AT5G08570, PDE340, STRS2, AT5G08630, AT5G01575, RUG1, MIR166c, AT5G08760, ATAF2, AAP2, LAC14, AT5G09380, AT5G09390, EICBP.B, EXL4, AT5G09560, U2.5, MTHSC70-2, AT5G09620, MGT7, AT5G09700, ATXR5, IDL3,
AT5G09820, AT5G09830, AT5G09840, AT5G09880, AT5G01645, AT5G09995, AT5G10010, TGA4, AT5G10040, AT5G10050, MIPS3, PAS2, GTE2, AT5G10570, AT5G10580, AT5G01815, AT5G10695, AT5G10700, AT5G10710, AT5G01825, AT5G10730, AT5G10750, AT5G10780, EMP1, AT5G10960,
AT5G10980, AT5G11020, AT5G11070, AT5G01855, SHN2, OCP3, AT5G11280, AT5G11310, YUC4, AT5G11410, AT5G11412, AT5G11425, AT5G11430, GulLO3, AT5G11700, AT5G11710, KEA6, AT5G11810, AT5G11930, AT5G12000, HSP17.6A, AT5G12040, AT5G12050, MSL10, AT5G12150,
AT5G12190, DGS1, AT5G12470, AT5G12850, DiT1, MYB46, AT5G01955, AT5G13140, AT5G02085, AT5G13360, TRA2, ATP5, AT5G13500, AT5G13560, DCP2, SMT1, ZIF1, PPH, AT5G13810, TBP1, ELC-Like, AT5G13890, AT5G13900, AT5G13950, SUVH4,
AT5G14035, AT5G02195, AT5G14370, AT5G14390, RGLG2, AT5G14480, NAC085, AT5G14680, AT5G14720, CA2, AT5G14790, P5CR, AT5G14895, SAG101, AT5G15008, AT5G15010, AT5G15240, AT5G15340, CLPB3, AT5G15480, AT5G15550, RGP2, AT5G15870, AT5G15880, TBL21,
AT5G15950, AT5G16010, AT5G16030, AT5G16070, AT5G16090, AT5G16100, AT5G16110, AT5G16200, AT5G16210, AT5G16230, SYN4, AT5G16340, AAE5, AT5G16375, AT5G16550, GLN1;4, MYB43, TIC40, RAD4, EMB2247, SYP21, BPA1, TERT, AT5G16860, AT5G16870,
AT5G16880, AT5G16960, UGT78D2, AT5G17110, AT5G17140, GSTF12, PSY, UGP2, AT5G17360, AT5G17370, AT5G17540, AT5G17680, AT5G17780, MYB56, AT5G17830, SAUR22, SAUR23, AT5G02875, AT5G18220, AT5G18250, AT5G18340, AT5G18380, AT5G18390, AT5G18450, AT5G18460,
AT5G18475, AT5G18490, AT5G18550, BMY3, AT5G18755, AT5G18780, AT5G18790, AT5G18800, NSH3, AT5G18910, AT5G18920, AT5G02935, AT5G18940, AT5G19060, AT5G19190, AT5G19240, AT5G19250, AT5G19290, AT5G19485, AT5G19490, AT5G19500, AT5G19510, ACL5, AT5G19570, AT5G19590,
AT5G19800, AT5G19830, AT5G19875, AT5G19920, IPT9, AT5G03115, PI, DIN10, SPS1F, AT5G03165, UBQ4, BGAL7, AT5G20810, AT5G03215, AT5G20890, JAZ12, AT5G03245, AIP2, AT5G20950, BPM5, AT5G21020, AT5G21100, AT5G21222, CKX7, YLMG2,
PAA2, AT5G21940, AT5G21280, DPB2, AT5G22140, AT5G22150, AT5G22210, CAF1b, VAMP714, QQT1, AT5G22390, AT5G22440, AT5G22680, AT5G22690, AT5G22820, MGT10, AT5G22875, VPS24.1, CDF1, AAE17, AT5G03575, NCLPP7, AT5G23170, NIC3, AT5G23350,
AT5G23380, AT5G23430, FTRA1, AT5G23480, AT5G23510, AT5G03635, AT5G23710, RPS11-BETA, TUB8, AT5G23870, AT5G23900, MIND, AT5G03685, AT5G24080, SIGE, AT5G24155, SQE6, AT5G24170, AT5G24215, AT5G24230, AT5G03735, GMI1, SS1, AT5G24430, TTG1,
AT5G24570, AT5G24575, AT5G24610, BIN4, AT5G24640, AT5G24650, LSU2, VSP1, BZIP9, FPF1, AT5G24879, AT5G24880, CYP71A14, AT5G24970, AT5G24980, ESE3, AT5G25210, AT5G25230, AT5G03955, PLDALPHA3, AT5G25470, AT5G04015, AT5G25510, AT5G25520, AT5G25570,
AT5G25590, U4.5, U1.4, AT5G25770, NADP-ME3, AT5G25930, AT5G04175, AT5G04185, AL4, AT5G26220, AT5G26270, UGT72E3, emb1138, AT5G26690, AT5G26617, AT5G26760, AT5G26790, AT5G26810, AT5G26840, GATA23, DPD1, U4.8, U1.9, AT5G04325, AT5G04345,
AT5G04405, GSH2, CNI1, AT5G27440, MK, AT5G27550, AT5G27560, AT5G27710, AT5G27760, AT5G04445, U1.8, U4.7, AT5G27920, AT5G04685, AT5G28150, AT5G28220, AT5G28237, NEK3, AT5G28295, AT5G28345, AT5G28350, AT5G28500, AT5G28740, BZO2H3, RPS1,
AT5G32470, AT5G33300, AT5G33330, CDR1, AT5G34930, OS9, AT5G35160, CAC2, AT5G35370, LSP1, AT5G35660, AT5G35735, AT5G05275, AT5G05295, HK2, AT5G35870, CYP79A3P, AT5G36001, CCB3, AT5G36130, AT5G36160, AT5G36920, AT5G36930, NHL25, AT5G37070,
SUS5, AT5G05455, ATSRL1, AT5G37485, AT5G37490, AT5G37570, GSR 1, AT5G37610, TCH2, AT5G37793, AT5G38040, AT5G38060, AT5G05625, AT5G38210, LCR58, AT5G38510, AT5G38520, AT5G38590, AT5G38600, CYB-1, APE1, AT5G38670, AT5G38840, BIM3, AT5G38895,
ABCB27, AT5G39090, AHP3, AT5G05925, AT5G39410, AT5G39450, GNL1, AT5G05975, AT5G39520, AT5G39560, AT5G39570, AT5G39580, MIR169c, DAU2, CDF2, HB23, AT5G39870, AT5G39880, TRX2, AT5G40030, AT5G40150, AT5G40153, AT5G40155, RLP54, AT5G40180,
AT5G40300, AT5G06025, AT5G06045, AT5G40450, AT5G06075, AT5G40600, AT5G40660, AT5G40670, AT5G40720, PHB3, AT5G40880, AT5G06095, AT5G40910, AT5G41071, GDPD2, AT5G41130, GSTT1, GSTT2, AT5G41560, AT5G41620, MIR5644, AT5G41670, AT5G41675, AT5G41680, UBC8,
AT5G41800, AT5G41900, AT5G41960, AT5G42060, Mfl1, AT5G42150, AT5G42170, scpl42, VAR1, AT5G42280, AT5G42290, UBL5, AT5G42330, CML37, ARC6, AT5G42500, AT5G42567, AT5G42570, MRN1, AT5G06345, AOS, AT5G42740, PAF1, AT5G06395, AT5G42830,
AT5G42850, AT5G06405, SCP2, AT5G42895, AT5G42955, NPQ6, WPP1, TAF4, AT5G43140, ckl8, c-NAD-MDH2, AT5G06505, AT5G06515, AT5G43440, AT5G43535, AT5G43570, UPI, AT5G43680, AT5G43740, KCS20, CLH2, PDLP1, AT5G44005, AT5G44040, AT5G44050,
AT5G44060, PHB7, AT5G44170, CBP20, AT5G44230, AT5G44310, AT5G44390, PDF1.2, AT5G44440, AT5G44500, AT5G44567, AT5G44569, GALS2, AT5G44730, RAN1, PP2-A6, BRG1, AT5G45180, AT5G45280, DCP5-L, AT5G45410, AT5G45460, AT5G45470, MOB1-like, AT5G45760,
WOX8, PTR3, AT5G46105, AT5G46115, AT5G46150, AT5G46220, AT5G46230, FLS2, RWA1, AT5G06825, AT5G46430, AT5G46440, AT5G46460, AT5G46490, AT5G46680, MSP2, NIG1, HB-7, AT5G46915, AT5G46920, AT5G47030, AT5G06925, LCR6, AT5G06965, NUDT8,
AT5G47310, AT5G47360, AT5G06995, AT5G47400, AT5G47430, AT5G47435, TIP2;3, AT5G47540, TDT, NUDT2, AT5G47660, TRM10, AT5G47690, AT5G47700, AT5G47710, AT5G07025, D6PKL2, AT5G47800, PFK2, CCR4, AT5G47860, RABA4C, AT5G47970, MET18, ACAT2,
AT5G48340, TGG3, AT5G48385, AT5G48560, AT5G48620, AT5G48630, AT5G48680, AT5G07255, AT5G48730, AT5G48760, AT5G48775, AT5G48800, PANC, LATE, AT5G49015, AT5G49100, AT5G49110, HRB1, AT5G49390, AT5G49540, BLOS2, AT5G49555, AAP6, AT5G49640, XK-2,
AT5G07445, AT5G49680, AT5G49710, GH9A1, FRO6, FRO7, AT5G49750, AT5G49800, AT5G07515, NFU2, AT5G50020, AT5G50100, AT5G07585, AT5G07595, FRO8, ELO3, AT5G50330, AT5G50335, AT5G07615, AT5G50365, AT5G50410, AT5G50760, AT5G50805, AT5G50930, ERD1,
AT5G51190, AT5G51390, AT5G51580, AT5G51620, ACS12, AT5G51730, AT5G51795, AT5G07835, AT5G07845, AT5G51950, MIR4245, AT5G52070, AT5G52090, CRR1, CYP96A4, AT5G52370, AT5G52545, AT5G52740, AT5G52750, AT5G52780, AT5G52810, AT5G52930, AT5G52950, AT5G52960, AT5G52980,
AT5G52990, TAP46, AT5G53030, AT5G53045, AT5G53048, RCF3, RCAR3, SWEET3, BOB1, GLT1, AT5G53487, VPS26A, AT5G53570, PLR1, AT5G53620, AT5G53740, MLO11, AT5G53780, AT5G53880, AT5G53940, UF3GT, AT5G54062, U5.11, AT5G54100, ATM2,
AT5G08175, AT5G54370, AT5G08205, PBP1, AT5G54520, AT5G54620, RAT5, Fh5, ATK3, GAUT12, SESA5, TSB1, AT5G55150, SUMO2, PPX2, AT5G55290, AT5G55400, AT5G55410, AT5G08275, AT5G55450, GEX1, XYLT, AT5G55520, KCO1, AT5G55640,
AT5G55670, CRR21, AT5G55790, AT5G55800, MIR156h, AT5G55840, AT5G55860, AT5G55870, OPT1, AT5G55970, HSP81-2, COX15, AT5G56120, UBC30, AT5G56160, AT5G56190, AT5G56240, AT5G56380, AT5G56520, AT5G08585, MKK6, AT5G56590, AT5G08615, ILL2, AT5G56730,
HAG2, AT5G56745, MT1B, AT5G56800, AT5G08635, AT5G08645, AT5G08665, CKX3, AT5G08685, AT5G56975, AT5G56980, AT5G56985, LUT2, ABI2, AT5G57170, CYP81F2, BIO1, DGK4, AT5G57700, AT5G57710, AT5G57750, AT5G57760, AT5G57785, AT5G57790, AT5G57890,
SKIP1, APO2, AT5G58120, ROS3, PHOT2, ECT10, FHIT, EMB3143, EXO70B1, SNX2a, AT5G58450, MIR390b, AT5G58530, AT5G08840, AT5G58570, AT5G58575, AT5G58660, AT5G58740, AT5G58750, AT5G58790, CRCK1, AT5G59130, AT5G08915, AT5G59360, RDUF2,
AT5G59600, AT5G59610, MYB59, AT5G08930, MBD7, RHL41, ADF4, AT5G59940, AT5G59945, AT5G59950, AT5G59960, AT5G59970, GAF1, AT5G59990, AT5G60310, AAK6, ALP, AT5G60400, MIR391, AT5G08955, AT5G60570, AT5G60610, AT5G60670, REV, ABCF1,
AT5G60820, COB, AT5G60930, AT5G60940, COBL5, AT5G60966, RPA70D, EXO70E2, HDA05, PDCB1, AT5G61140, AT5G61180, AT5G61190, AT5G61240, AT5G61390, AT5G61400, MYB28, NAC100, PXY, AT5G61560, AT5G61590, ERF104, BFT, AT5G09050, MYB99,
AT5G62360, AT5G62580, MOS14, AT5G62650, TUB3, AT5G62710, AT5G62770, AT5G62800, AT5G62820, AT5G62860, AT5G62865, ARR6, AT5G62930, AT5G09095, emb1692, AT5G63040, AT5G09145, AT5G63080, AT5G63085, AT5G63195, AT5G63200, AT5G09150, AT5G63290, AT5G63300, NPX1,
AT5G63340, AT5G63370, FLS3, FLS4, ARI15, DGK2, AT5G63930, RGLG3, SAL1, PI-4KBETA1, AT5G64130, SC35, AT5G64230, DIT2.1, EIP9, BETA-UP, AT5G64401, AT5G64505, TIN1, AT5G09195, XRCC2, AT5G09200, AT5G09205, MGT9, AT5G64572,
XYL4, AT5G64590, CMPG2, RGF9, LIP1, CPR5, ATH13, CDKC2, MAF3, MAF5, BST1, AT5G65130, SDH2-3, PUB38, TGA1, AT5G65225, AT5G65320, AT5G65340, AT5G65380, AT5G65445, UBP17, AT5G65500, AT5G65613, AT5G65615, AT5G65620,
AT5G09435, AT5G65685, XTH6, MYB68, AT5G65840, AT5G65850, AT5G09495, AT5G65860, CHY1, AT5G65950, AT5G66070, FNR1, ARO2, AT5G66240, AT5G66260, SHI, AT5G09605, AT5G09615, AT5G66390, PLP3b, AT5G66430, AT5G66530, AT5G66535, AT5G66558, AT5G66562,
AT5G66564, AT5G66567, AT5G09675, AT5G66670, AT5G09705, AT5G66890, ABA1, AT5G67040, AT5G67050, RALFL34, MAPKKK19, ICU2, DEAR2, CYCD3;2, AT5G09855, AT5G09865, CKA1, AT5G67385, RHS19, ZF1, AT5G67510, AT5G67630, AT5G67640, AT5G09965, ATMG00010,
ATMG00040, ATMG00050, ATMG00190, ATMG00230, ATMG00250, nad6, ATMG00330, ATMG00340, ATMG00350, ATMG00450, AT2G07713, ATMG00550, rpl2, ATMG00710, ATMG00720, ATMG00790, ATMG00800, ATMG00810, ATMG00820, ATMG00850, ATMG00860, ATMG00870, ATMG00880, ATMG00960, ATMG01030,
ATMG01060, ATMG01070, ATMG01230, ATMG01250, ATMG01260, ATMG01275, ATMG01280, ATMG01330, ATMG01320, ATMG09950, ATMG01350, ATMG09960, ATCG00010, ATCG00290, psaA
